Severe periodontitis
Homo sapiens, Human Phenotype Ontology gene annotations

Increased susceptibility to periodontitis, as manifested by severe periodontal infection with rapid alveolar bone loss, tooth mobility, and premature tooth exfoliation.

Identifier: HP:0000166
Synonyms: Early-onset aggressive periodontitis; Prepubertal periodontitis; Severe aggressive periodontitis; Severe periodontal disease; Severe pyorrhea
Parent terms: is a Unusual periodontitis

Genes with this phenotype in their diseases (7):
- SKOR2 (SKI family transcriptional corepressor 2): Valence-Farazi cerebellar ataxia syndrome (OMIM:621386, 2/2)
- C1R (complement C1r): Periodontal Ehlers-Danlos syndrome (ORPHA:75392, very frequent)
- CAT (catalase): Acatalasemia (ORPHA:926, occasional)
- CXCR4 (C-X-C motif chemokine receptor 4): WHIM syndrome (ORPHA:51636, very rare)
- CTSC (cathepsin C): periodontitis, aggressive 1 (OMIM:170650, 4/4); Haim-Munk syndrome (OMIM:245010); Papillon-Lefevre disease (OMIM:245000); 1 more
- C1S (complement C1s): Periodontal Ehlers-Danlos syndrome (ORPHA:75392, very frequent)
- SLC35C1 (solute carrier family 35 member C1): Leukocyte adhesion deficiency type II (ORPHA:99843, occasional)
